# PMC7265345-41598 2020 65638 MOESM6 ESM.xlsx-4 Oncogenes DE UP And splicing-Oncogene

Organism: Homo sapiens
Source: Enrichr library Rummagene signatures
Set type: gene sets mined from supplementary tables of open-access papers
Resource: https://rummagene.com/

Labelled up (68):
AGAP2, AHI1, AQP1, ARHGEF2, ARID3A, BAALC, BCL3, BCL6, BMP7, BOC, CBLB, CBX7, CD24, CDKN1A, COPS3, CRTC1, CSF1R, CTSZ, CUL7, DDHD2, ERBB3, FEZF1, FGFR1, FGFR4, FOXM1,
FRAT1, FUBP1, FYN, GPM6A, HOXA1, IKBKE, INTS7, JUP, KDM5B, LMO1, LMO2, MACC1, MAF, MCF2, MDM2, MERTK, MFNG, MN1, MNAT1, MRAS, MUC1, NINL, NKX2-1, PARK7, PARM1,
PDGFA, PDGFRB, PML, PPP1R10, PRDM6, PTCH1, PTCH2, RBM14, RBM14-RBM4, RBM3, SATB1, SRC, SREBF1, SRSF3, SYT1, TEC, TLE1, ZMYM2

Study: PMC7265345
